Organism: Homo sapiens
Source: Harmonizome dataset PFOCR Pathway Figure Associations 2024
Set type: pathway
Association: protein-pathway associations extracted from figures in published literature
Measurement: association by literature curation

Genes (8):
- MRE11 (MRE11 double strand break repair nuclease)
- RAD50 (RAD50 double strand break repair protein)
- RFC2 (replication factor C subunit 2)
- RFC3 (replication factor C subunit 3)
- RFC4 (replication factor C subunit 4)
- RFC5 (replication factor C subunit 5)
- RPA4 (replication protein A4)
- WDHD1 (WD repeat and HMG-box DNA binding protein 1)

Gene set: PMC2742584__F7
Interaction networks of As sensitivity in yeast (Pathway Figure Optical Character Recognition, )
Study: PMC2742584
Link: https://pfocr.wikipathways.org/figures/PMC2742584__F7.html
